# REGULATION OF GENE EXPRESSION AND MRNA PROCESSING - 2

Organism: Homo sapiens
Source: Enrichr library CM4AI U2OS Protein Localization Assemblies
Set type: subunits of a protein complex or assembly
Resource: https://cm4ai.org/

Genes (16):
- BOD1L1 (biorientation of chromosomes in cell division 1 like 1)
- CDK9 (cyclin dependent kinase 9)
- CEBPZ (CCAAT enhancer binding protein zeta)
- CLEC16A (C-type lectin domain containing 16A)
- DCP2 (decapping mRNA 2)
- ELFN2 (extracellular leucine rich repeat and fibronectin type III domain containing 2)
- FOXK1 (forkhead box K1)
- FOXK2 (forkhead box K2)
- NXPE3 (neurexophilin and PC-esterase domain family member 3)
- PAF1 (PAF1 component of Paf1/RNA polymerase II complex)
- POLE2 (DNA polymerase epsilon 2, accessory subunit)
- PVR (PVR cell adhesion molecule)
- RNF13 (ring finger protein 13)
- TCEANC2 (transcription elongation factor A N-terminal and central domain containing 2)
- TSLIG3B (tRNA splicing ligase complex subunit 3B)
- ZNF638 (zinc finger protein 638)
